Relations of Homo sapiens KDM2A in MSigDB transcription factor motif sets, through Pathway Commons

KDM2A has its expression controlled by AHR; AR; E4F1; EGR1; EGR4; ESR1 [PMID 37315367]; FOXO4; GTF3A; IRF1; IRF8; MAZ; NHLH1; NR1H3; NRF1; OR5I1; REPIN1; SP1; SPI1; SREBF1; TCF12; TFAP2A; TFAP2C; TFAP4; TP53; VDR.
KDM2A has its expression controlled by YY1; ZBTB14.